Organism: Homo sapiens
Source: ChEA3 tissue library, all tissues
Content: genes co-expressed with the factor in samples of this tissue

Co-expressed genes (300):
TEF, PTGDS, MYOC, LYNX1, SLC4A11, LCNL1, NDRG2, THRA, CAMTA2, SLC6A17, FAIM2, PHYHIP, DNAJB2, BCL2L2, GABRD, KCNJ9, NCDN, MGARP, SCN1B, SYN1, LGI3, SPTBN4, ATN1, CPLX2, IDS,
DNM1, COL4A3, ZBTB4, VAMP2, TPPP, SLC25A23, TSPYL2, NFIC, DLG4, RAP1GAP, PIP5K1C, CBLN3, ASPNAT, TOM1L2, MINK1, NFIX, PACSIN1, GRIN1, CPLX1, SNCB, WBP2, SNAP25, SYNPO, RP5-1187M17.10, SNPH,
SLC12A5, TUBB4A, TLE5, MTSS2, KLF9, MAP1A, PKD1, PLEKHM2, KCNC1, ABCA2, SPRYD3, FGF10, GAS7, PPP2R2C, MAPRE3, CADM3, STX1B, HCN2, PPL, KCNT1, RASGRF1, EPB41L1, CAMK2B, PPFIA4, SLC17A7,
MEF2D, BHLHE41, ATP2B2, CAMKK2, CAMK2A, ATP1A3, TP53INP2, PRKAR1B, PLEKHB1, PAQR6, CA11, CLSTN3, DAB2IP, SYT7, CBX7, STXBP1, TOLLIP, KLC2, SYNGR1, KCNS1, MTURN, CEND1, AHCYL1, IQSEC3, SLC8A2,
ADAM11, FBXL16, ABLIM1, NR1D2, NXPH3, SYN2, FBXO2, RAB11FIP5, RAPGEF3, PPP3R1, CCK, COL8A2, GRIN2C, GNAO1, MAPK8IP3, PRKACA, ARHGEF25, KCNC3, IGSF8, KIF5A, GABBR1, ADORA1, BRSK1, VSNL1, SLC6A7,
MAP4, HPCAL4, PSD, GABARAPL1, COBL, PNMA8B, NDRG1, KIAA0513, TMEM151B, NFE2L1, SPRR2D, CTIF, PRNP, GIT1, MAL, SEPTIN4, CNTNAP1, NCS1, ARHGEF37, RAB5B, KCNJ4, MT3, KCTD2, FXYD1, SPOCK1,
KIF1C, ACAP3, AJAP1, CTSF, MAP3K10, HAPLN4, ZER1, RPH3A, GDI1, PLEKHG5, TNS2, STX1A, OGDHL, KRT78, NACC2, SCN4B, SHISA4, SKI, SCAMP5, NGEF, CABP1, BSN, SLC22A17, CALM3, LMTK3,
SEPTIN5, AGAP2, MAPK8IP2, CLPTM1, ZBTB7A, MT-ND3, GOLGA7B, SYP, GRM4, DIRAS2, PI4KA, KCNA2, NRXN2, SCN2B, PER1, CIC, DNAJC6, IQSEC2, ANKH, ITPK1, TPRG1L, CLIP3, ETNPPL, NDRG4, TMOD1,
GPRC5B, PPARD, NRGN, SV2B, CHN1, PPP2R5B, CRTC1, SBF1, ATP2B3, CHRM1, RUNDC3A, KCNH3, FAM163B, TPCN1, RAB3A, ZBTB47, AC255361.1, DYNLL2, KNDC1, CD99L2, PTPN23, WDTC1, NPTX1, TMEM178A, ATP1A1,
CRY2, SNAP91, BHLHE40, HIVEP2, ZNF358, PDZD4, ZCCHC24, CDK18, ARF3, PITPNM3, ST6GALNAC6, PRRT1, DGKZ, PLCH2, CAMK2N1, MAPK4, SULT4A1, IL36RN, SPNS2, AK5, FBXO41, SPOCK2, ATP6V0C, AIFM3, NEURL1,
CAPNS1, SPRR1B, MICAL2, CDC42BPB, SPRR2A, SBSN, CARNS1, MADD, AGAP3, CASKIN1, PER3, DIRAS1, KIF1A, ABLIM2, ABR, MAPK8IP1, RUSC2, HSF4, SPRR3, SORBS3, DVL1, ARHGEF4, MBNL2, UNC5A, ATP1A2,
RALGDS, MT-ND2, IQSEC1, MUC7, TMEM184B, MXRA7, SCAF1, DAAM2, ZNF365, MAP3K6, RNF39, YWHAG, KCNA1, SLC20A2, HPCA, ATXN7L3, APP, NAPB, CA3, DDN, GGT7, IL22RA1, BTBD2, FAT2, SLC1A2

Transcription factor: NR1D1 (nuclear receptor subfamily 1 group D member 1)
